TR.aa
Caenorhabditis elegans, Alliance of Genome Resources curated wild-type expression

Anterior descendent cell of TR.a fuses into postembryonic large hypodermal syncytium hyp7.

Identifier: WBbt:0007002
Parent terms: is a post-embryonic cell; is a hyp7 precursor cell

Genes expressed here (2):
- lin-17 (Frizzled-4): (Nematoda Life Stage, in situ reporter) PMID:16631156
- psa-3 (Transcriptional coregulator psa-3): (Nematoda Life Stage, in situ reporter) PMID:16824957
